structural constituent of nuclear pore
Macaca mulatta, Gene Ontology annotations

The action of a molecule that contributes to the structural integrity of the nuclear pore complex, a protein-lined channel in the nuclear envelope that allows the transfer of macromolecules.

Identifier: GO:0017056
Synonyms: nucleocytoplasmic transporter activity
Parent terms: is a structural molecule activity
Aspect: molecular function
Evidence codes: IBA biological aspect of ancestor; IEA electronic annotation

Genes annotated directly: enables, IBA; IEA (7):
- NUP107 (nucleoporin 107)
- NUP133 (nucleoporin 133)
- NUP153 (nucleoporin 153)
- NUP155 (nucleoporin 155)
- NUP35 (nucleoporin 35)
- NUP62 (nucleoporin 62)
- NUP93 (nucleoporin 93)

Genes annotated directly: enables, IEA; IBA (5):
NUP188, NUP205, NUP58, NUP98, TPR

Genes annotated directly: enables, IEA (4):
- NUP62CL (nucleoporin 62 C-terminal like)
- NDC1 (NDC1 transmembrane nucleoporin)
- NUTF2 (nuclear transport factor 2)
- NUP88 (nucleoporin 88)

Genes annotated directly: enables, IBA (5):
NUP160, NUP85, NUP214, POM121C, NPAP1
